Organism: Homo sapiens
Source: Harmonizome dataset DISEASES Text-mining Gene-Disease Association Evidence Scores
Set type: disease
Association: gene-disease associations from automated text-mining of biomedical literature
Measurement: association by text-mining

Genes (25):
- SMUG1 (single-strand-selective monofunctional uracil-DNA glycosylase 1)
- LYZ (lysozyme)
- SEMA7A (semaphorin 7A (JohnMiltonHagen blood group))
- AURKC (aurora kinase C)
- ACE (angiotensin I converting enzyme)
- BTNL2 (butyrophilin like 2)
- FEV (FEV transcription factor, ETS family member)
- HLA-DMA (major histocompatibility complex, class II, DM alpha)
- GYPA (glycophorin A (MNS blood group))
- CA5B (carbonic anhydrase 5B)
- DHODH (dihydroorotate dehydrogenase (quinone))
- AGL (amylo-alpha-1,6-glucosidase and 4-alpha-glucanotransferase)
- JUP (junction plakoglobin)
- TLR8 (toll like receptor 8)
- EFS (embryonal Fyn-associated substrate)
- TNNT2 (troponin T2, cardiac type)
- ADIPOR2 (adiponectin receptor 2)
- GLS (glutaminase)
- OPTN (optineurin)
- CCR6 (C-C motif chemokine receptor 6)
- CCL20 (C-C motif chemokine ligand 20)
- LTA (lymphotoxin alpha)
- GLS2 (glutaminase 2)
- TNC (tenascin C)
- LGALS3 (galectin 3)

Gene list: cardiac sarcoidosis
